Organism: Homo sapiens
Source: Harmonizome dataset GO Biological Process Annotations 2025
Set type: biological process
Association: gene-biological process associations from curated gene annotations
Measurement: association by literature curation

Genes (7):
CYP4F11, CYP4F8, HSD17B6, CYP4F2, NQO2, CYP4F12, CYP4F3

Gene set: ketone catabolic process
The chemical reactions and pathways resulting in the breakdown of ketones, a class of organic compounds that contain the carbonyl group, CO, and in which the carbonyl group is bonded only to carbon atoms. The general formula for a ketone is RCOR, where R and R are alkyl or aryl groups. (Gene Ontology, GO_0042182)
Link: http://amigo.geneontology.org/amigo/term/GO:0042182
